Organism: Homo sapiens
Source: ChEA3 tissue library, lymphatic
Content: genes co-expressed with the factor in samples of this tissue

Co-expressed genes (300):
C16orf82, AC004381.8, XX-FW81066F1.2, GPR79P, STRIP1, RNY4P13, PFN1P3, CST13P, AC010547.9, RP11-23J9.6, PPP1R2P1, CCDC196, RPS21P4, RP11-382B18.5, CXorf51B, RP11-402G3.3, TUBA3C, RP11-505K9.4, RP11-407P15.1, MRPL35P3, CATSPERZ, RP11-50E11.2, RP13-33H18.1, AF011889.5, CTD-2666L21.1,
ABHD16A, SCAMP1, AC016582.2, INHCAP, XXBAC-BPG32J3.20, RP11-1223D19.1, AC009120.3, GLUD1P2, SMURF2P1, RP11-23J9.7, DEFB109D, PDZK1P1, RP5-937E21.8, RP11-574E24.3, TRGV1, HCG27, RP11-55J15.2, RP11-84A14.6, E2F4, BMS1P4, RP11-756A22.7, H2BC1, ZBTB45P1, PPP1R2, PFN1P6,
OR5BK1P, ANKRD20A5P, NUPR2, HSFY2, GS1-259H13.13, PKD1L3, VPS11, RP11-262H14.11, PPP1R2B, RPL23AP87, CSPG4P5, TRPC5OS, RBBP4P2, TSSK1B, CCDC150P1, RP11-111F5.5, RP11-104G3.2, LINC00674, ADAM7, AC005779.2, RP11-453E17.3, TPTE, RP11-141C7.2, RP11-402G3.5, SUGT1P1,
CD99P1, LRRC7, ANKRD18CP, RP11-458D21.5, AC096579.13, ZFP90, RP11-690I21.3, CSPG4P11, RP11-403I13.9, ULK4P2, PSPC1P1, AC000095.12, RP3-511B24.5, RP11-108M9.5, PDPK2P, AC007875.2, OR2C3, RP11-69H7.2, RP11-403I13.4, SEC22B, GCSHP3, RP11-763B22.3, CCDC180, ZNF518A, POLDIP2,
ESRRAP2, RP11-795F19.5, CCDC192, RPL23AP34, GNRHR, HCG22, SERGEF, RP11-343C2.7, PFN1P4, ATE1OSP, SMIM2, LRRC37BP1, SYNJ2BP-COX16, RP3-461F17.3, INCA1, ALG1L2, ST3GAL1P1, ADRB3, ADAM20P1, RP11-123K3.4, RP11-27I1.4, SRP54-AS1, RP11-369J21.13, BMS1P7, RPL23AP53,
AC093642.5, SEPTIN14P19, SULT1A2, NKX6-2, RFX4, OR7E47P, CSPG4P10, RP11-392E22.5, NR2E3, RP11-295P9.13, LA16C-306E5.2, RP11-249L12.1, RP11-128B16.5, CTD-2547E10.6, RNASE11, ARMH4, PAIP2, NBPF1, MATN1, RP11-322N21.2, DCP1A, BMS1P3, RP11-343C2.9, KCNJ13, PRM2,
AC010980.2, RP11-236F9.2, POLR1HASP, CTD-2313N18.7, SPNS1, PDPR, ZNF705EP, RP11-495P10.10, RP1-172N19.1, WASHC2EP, RP3-465N24.5, TSTD3P, SLC30A5, AC007272.3, DEFB109B, GFOD3P, RP11-6B6.3, ERVMER34-1, AC213203.1, RP11-303G3.6, RP13-210D15.9, RP11-6L6.2, PGBD4P3, NOL12, RP1-37E16.12,
BMS1, PARGP1, TUBA3E, ENPP7P1, FIGNL2, CASP8AP2, PDXDC1, PTCHD3P1, RP1-302G2.5, RP4-614O4.11, MIPEPP3, RP11-894J14.5, CDIPTOSP, NBPF5P, SUGT1P3, TMEM191A, TBC1D14, MRPS31P4, AC023908.1, CYP4F25P, GS1-600G8.4, BEND3P3, RP11-43F13.1, CCDC200, FAM187A,
RP11-113D6.10, TRIM26BP, TAS2R1, FER1L5, CH17-478G19.2, RP11-73B2.6, AC068279.3, REP15, MGAT2, GPR162, C6orf47, FAM236A, CSNK1G1, FAM238A, RP11-74M13.5, MDP1, CR848007.2, RP11-885B4.2, PDPK1, H3P4, POM121L9P, MICE, NPPA, BBOF1, CT83,
GAPDHS, CTB-161M19.2, FUT4, RAB28P5, RP11-145E5.5, VMA12, AC025263.3, CEP164P1, RP11-697N18.3, TDH, SUGT1, INSL6, PRSS51, RP11-266K4.1, WASHC2FP, PFN1P8, BRD3OS, RP11-611O2.3, CH17-270A2.2, UBXN8, CCDC197, CFAP99, PARG, RASA4DP, NKAPP1,
GOLGA8M, OVCA2, TRGV2, CCDC179, CAPN3, ZCCHC18, LINC03124, ZNRF2P2, R3HDM2, BP-2171C21.2, SDHAP1, AC092651.1, HAPSTR1, ERICH6, HMGB3P20, PDXDC2P, RP13-512J5.1, ZDHHC4, PLA2G15, SMIM10L2B, TMC3, RP11-504P24.3, PCBP2, RP1-283E3.4, EIF4ENIF1,
RPL23AP1, MRPL46, THTPA, OR2A1, ZBED1, LINC00680, TP53TG3D, KCTD11, BMS1P2, UBE2Q2P1, DCAF8L2, ZBTB45, RP11-1223D19.2, ZNF550, RP11-113C12.4, MRPS31P5, TMEM191B, C1QTNF9B, RP11-244E17.1, ZNF629, AP005242.1, RP11-553K23.2, IFT70B, SULT1A3, RAB3A

Transcription factor: ALX3 (ALX homeobox 3)
